# AGAAGCU

Organism: Gallus gallus
Source: miEAA, miRBase Seed family mature

microRNAs (1):
gga-miR-6713-3p
